Relations of Homo sapiens SPAST in MSigDB transcription factor motif sets, through Pathway Commons

SPAST has its expression controlled by FOXO4; GTF3A; SP1.